Alstrom syndrome
Homo sapiens, DISEASES (Jensen lab), knowledge channel; confidence from 1 to 5

A syndrome that is characterized by multiorgan dysfunction. The key features are childhood obesity, blindness due to congenital retinal dystrophy, and sensorineural hearing loss with autosomal recessive inheritance and has material basis in mutations in the ALMS1 gene.

Identifier: DOID:0050473
Synonyms: ALMS; ALSS; Alstrom's syndrome; Alstrom Hallgren syndrome; Alstroms syndrome
Parent terms: is a autosomal recessive disease; is a ciliopathy; is a retinitis pigmentosa; is a syndrome; is a motor peripheral neuropathy

Genes annotated directly (1):
- ALMS1 (ALMS1 centrosome and basal body associated protein): confidence 5, MedlinePlus
